Lung v1-L2-OLR1+ Classical Monocyte
Homo sapiens, Enrichr library Azimuth 2023

Set type: marker genes of a cell type
Resource: https://azimuth.hubmapconsortium.org/

Genes (9):
CCL20, COXFA4L3, CXCL2, CXCL3, CXCL8, EREG, G0S2, SOD2, SRGN
